NAC069 (AT4G01550) (part 1 of 2)
Arabidopsis thaliana, AGRIS AtRegNet

DAP-seq targets, PMID 27203113 (4292):
3BETAHSD/D1, 3xHMG-box2, 4CL2, A/N-InvF, AAE11, AAE3, AAP1, AAP2, AAP4, AATP1, ABC4, ABCA11, ABCA4, ABCA5, ABCA8, ABCB14, ABCB16, ABCB17, ABCB19, ABCB2, ABCB20, ABCB28, ABCB6, ABCB7, ABCC11,
ABCC15, ABCC6, ABCE3, ABCF1, ABCG1, ABCG16, ABCG18, ABCG29, ABCG33, ABCG37, ABCG38, ABCG39, ABCG8, ABCG9, ABO6, ACA11, ACBP1, ACBP3, ACLA-1, ACLA-2, ACO2, ACOS5, ACP1, ACR10, ACR6,
ACS, ACS11, ACS2, ACS5, ACS7, ACS8, ACS9, ACT3, ADF6, ADK1, ADL6, ADS1, AFB5, AFH14, AFO, AFP2, AGAL2, AGC1.5, AGC1.7, AGD11, AGD8, AGD9, AGF1, AGF2, AGL103,
AGL16, AGL17, AGL18, AGL38, AGL48, AGL51, AGL67, AGL77, AGL82, AGL89, AGL94, AGL97, AGO1, AGO10, AGO2, AGO5, AGO7, AGP1, AGP20, AGP21, AGP41, AGY1, AIL6, AIR9, AIRP2,
AK-HSDH II, AKN2, AL7, ALA3, ALAAT2, ALB4, ALC, ALDH3F1, ALE1, ALMT6, ALMT9, ALPHA DOX2, ALY3, AMR1, AMT2, ANAC087, ANT, AO1, AO4, AOR, AOX1C, AP19, AP3, AP4.3A, APK2A,
APK2B, APL, APRL5, APRR2, APT5, AR401, AR781, ARA12, ARAD1, ARAD2, ARASP, ARC5, ARCK1, ARD3, ARF11, ARF18, ARFC1, ARG1, ARI12, ARI14, ARO1, ARO3, ARO4, ARP, ARPC3,
ARPN, ARR7, ARV2, ASE3, ASL1, ASP2, AST91, AT1G01130, AT1G01150, AT1G01240, AT1G01320, AT1G02080, AT1G02540, AT1G02550, AT1G02630, AT1G02750, AT1G03010, AT1G04150, AT1G04350, AT1G04380, AT1G04680, AT1G04810, AT1G04850, AT1G04910, AT1G04990,
AT1G05020, AT1G05030, AT1G05061, AT1G05136, AT1G05150, AT1G05220, AT1G05270, AT1G05310, AT1G05330, AT1G05670, AT1G05950, AT1G05970, AT1G06000, AT1G06148, AT1G06170, AT1G06440, AT1G06560, AT1G07050, AT1G07120, AT1G07200, AT1G07500, AT1G07520, AT1G08005, AT1G08040, AT1G08125,
AT1G08180, AT1G08210, AT1G08790, AT1G08910, AT1G09320, AT1G09360, AT1G09410, AT1G09510, AT1G09645, AT1G09665, AT1G09730, AT1G09750, AT1G09890, AT1G10020, AT1G10340, AT1G10385, AT1G10419, AT1G10610, AT1G10640, AT1G10717, AT1G10750, AT1G10890, AT1G11050, AT1G11090, AT1G11170,
AT1G11330, AT1G11340, AT1G11440, AT1G11482, AT1G11690, AT1G11860, AT1G11915, AT1G12020, AT1G12244, AT1G12320, AT1G12830, AT1G12938, AT1G12960, AT1G13310, AT1G13340, AT1G13470, AT1G13480, AT1G13970, AT1G14200, AT1G14270, AT1G14390, AT1G14518, AT1G14590, AT1G14640, AT1G14650,
AT1G14686, AT1G14688, AT1G14890, AT1G15200, AT1G15350, AT1G15385, AT1G15530, AT1G15600, AT1G15757, AT1G15790, AT1G15810, AT1G16225, AT1G16250, AT1G16320, AT1G16550, AT1G16560, AT1G17010, AT1G17080, AT1G17345, AT1G17360, AT1G17390, AT1G17400, AT1G17410, AT1G17490, AT1G17495,
AT1G17500, AT1G17620, AT1G17780, AT1G17850, AT1G18060, AT1G18265, AT1G18310, AT1G18420, AT1G18485, AT1G18900, AT1G18960, AT1G19010, AT1G19040, AT1G19260, AT1G19540, AT1G20220, AT1G20240, AT1G20360, AT1G20490, AT1G20735, AT1G20740, AT1G20750, AT1G20790, AT1G20810, AT1G20925,
AT1G20990, AT1G21070, AT1G21160, AT1G21260, AT1G21470, AT1G21520, AT1G21525, AT1G21528, AT1G21630, AT1G21670, AT1G21730, AT1G21738, AT1G21740, AT1G21810, AT1G22030, AT1G22230, AT1G22403, AT1G22410, AT1G22570, AT1G22580, AT1G22600, AT1G22700, AT1G22810, AT1G23030, AT1G23037,
AT1G23230, AT1G23270, AT1G23350, AT1G23390, AT1G23410, AT1G23450, AT1G23460, AT1G23530, AT1G23680, AT1G23910, AT1G23950, AT1G24000, AT1G24030, AT1G24050, AT1G24212, AT1G25240, AT1G25300, AT1G25422, AT1G25550, AT1G26140, AT1G26270, AT1G26450, AT1G26500, AT1G26680, AT1G26720,
AT1G26730, AT1G26762, AT1G26797, AT1G26799, AT1G26921, AT1G26930, AT1G26970, AT1G26990, AT1G27050, AT1G27160, AT1G27190, AT1G27260, AT1G27470, AT1G27530, AT1G27595, AT1G27610, AT1G27660, AT1G27670, AT1G27850, AT1G27880, AT1G27930, AT1G28000, AT1G28040, AT1G28100, AT1G28240,
AT1G28323, AT1G28610, AT1G28640, AT1G28700, AT1G28720, AT1G28930, AT1G29100, AT1G29200, AT1G29475, AT1G29560, AT1G29660, AT1G29740, AT1G29770, AT1G29880, AT1G30016, AT1G30080, AT1G30180, AT1G30190, AT1G30280, AT1G30320, AT1G30600, AT1G30660, AT1G30680, AT1G30750, AT1G30814,
AT1G30820, AT1G30860, AT1G31080, AT1G31258, AT1G31300, AT1G31370, AT1G31450, AT1G31485, AT1G31530, AT1G31550, AT1G31760, AT1G31790, AT1G31850, AT1G31920, AT1G31990, AT1G32090, AT1G32120, AT1G32140, AT1G32172, AT1G32190, AT1G32360, AT1G32650, AT1G32730, AT1G32763, AT1G32810,
AT1G32880, AT1G32890, AT1G33080, AT1G33120, AT1G33170, AT1G33290, AT1G33420, AT1G33600, AT1G33660, AT1G33700, AT1G33813, AT1G33820, AT1G33930, AT1G33950, AT1G34030, AT1G34041, AT1G34050, AT1G34100, AT1G34110, AT1G34220, AT1G34470, AT1G34530, AT1G34590, AT1G34630, AT1G34750,
AT1G35050, AT1G35110, AT1G35320, AT1G35333, AT1G35745, AT1G35760, AT1G35780, AT1G36060, AT1G36070, AT1G36110, AT1G36220, AT1G36225, AT1G36420, AT1G36560, AT1G36660, AT1G36730, AT1G36732, AT1G36770, AT1G37020, AT1G37080, AT1G37120, AT1G40104, AT1G41835, AT1G41860, AT1G42350,
AT1G42610, AT1G42736, AT1G43010, AT1G43020, AT1G43030, AT1G43140, AT1G43145, AT1G43150, AT1G43180, AT1G43580, AT1G43630, AT1G43775, AT1G43781, AT1G43810, AT1G43835, AT1G43886, AT1G43900, AT1G43910, AT1G43920, AT1G44040, AT1G44060, AT1G44080, AT1G44130, AT1G44780, AT1G44830,
AT1G45063, AT1G45100, AT1G45545, AT1G45760, AT1G46192, AT1G47317, AT1G47370, AT1G47465, AT1G47530, AT1G47650, AT1G47655, AT1G47660, AT1G47740, AT1G48120, AT1G48210, AT1G48220, AT1G48280, AT1G48400, AT1G48440, AT1G48810, AT1G49110, AT1G49150, AT1G49250, AT1G49350, AT1G49450,
AT1G49470, AT1G49560, AT1G49690, AT1G49730, AT1G49750, AT1G49790, AT1G49832, AT1G49870, AT1G49900, AT1G49930, AT1G49960, AT1G50130, AT1G50280, AT1G50330, AT1G50380, AT1G50390, AT1G50450, AT1G50590, AT1G50732, AT1G50880, AT1G50890, AT1G50930, AT1G51030, AT1G51035, AT1G51040,
AT1G51160, AT1G51210, AT1G51230, AT1G51300, AT1G51380, AT1G51402, AT1G51790, AT1G51860, AT1G51890, AT1G51990, AT1G52140, AT1G52190, AT1G52210, AT1G52315, AT1G52320, AT1G52390, AT1G52415, AT1G52420, AT1G52440, AT1G52470, AT1G52565, AT1G52600, AT1G52660, AT1G52790, AT1G52855,
AT1G53010, AT1G53030, AT1G53100, AT1G53110, AT1G53180, AT1G53200, AT1G53330, AT1G53430, AT1G53543, AT1G53550, AT1G53625, AT1G53780, AT1G54035, AT1G54280, AT1G54320, AT1G54355, AT1G54610, AT1G54730, AT1G54890, AT1G54955, AT1G55030, AT1G55035, AT1G55205, AT1G55240, AT1G55265,
AT1G55450, AT1G55604, AT1G55700, AT1G55770, AT1G55880, AT1G55930, AT1G56030, AT1G56040, AT1G56080, AT1G56090, AT1G56140, AT1G56210, AT1G56230, AT1G56290, AT1G56390, AT1G56400, AT1G56423, AT1G56470, AT1G56540, AT1G56620, AT1G56630, AT1G56710, AT1G57550, AT1G57565, AT1G57580,
AT1G57660, AT1G57720, AT1G57860, AT1G58037, AT1G58040, AT1G58055, AT1G58070, AT1G58110, AT1G58120, AT1G58122, AT1G58130, AT1G58150, AT1G58220, AT1G58245, AT1G58410, AT1G58643, AT1G59453, AT1G59675, AT1G59690, AT1G59790, AT1G59860, AT1G59950, AT1G60240, AT1G60380, AT1G60410,
AT1G60520, AT1G60570, AT1G60590, AT1G60783, AT1G60890, AT1G61150, AT1G61260, AT1G61360, AT1G61370, AT1G61420, AT1G61460, AT1G61480, AT1G61500, AT1G61610, AT1G61620, AT1G61650, AT1G61660, AT1G61770, AT1G61850, AT1G61880, AT1G61980, AT1G62090, AT1G62170, AT1G62290, AT1G62310,
AT1G62320, AT1G62500, AT1G62550, AT1G62630, AT1G62820, AT1G62935, AT1G62981, AT1G63100, AT1G63170, AT1G63360, AT1G63490, AT1G63570, AT1G63855, AT1G63870, AT1G64035, AT1G64107, AT1G64270, AT1G64295, AT1G64330, AT1G64560, AT1G64572, AT1G64600, AT1G64610, AT1G64620, AT1G64625,
AT1G64820, AT1G65032, AT1G65140, AT1G65220, AT1G65750, AT1G65810, AT1G66010, AT1G66090, AT1G66110, AT1G66430, AT1G66440, AT1G66450, AT1G66480, AT1G66540, AT1G66780, AT1G66800, AT1G66810, AT1G66820, AT1G66830, AT1G66870, AT1G66910, AT1G67035, AT1G67240, AT1G67300, AT1G67570,
AT1G67640, AT1G67760, AT1G67856, AT1G67900, AT1G68220, AT1G68230, AT1G68260, AT1G68340, AT1G68568, AT1G68680, AT1G68700, AT1G68780, AT1G68810, AT1G68820, AT1G68850, AT1G69030, AT1G69460, AT1G69485, AT1G69572, AT1G69630, AT1G69790, AT1G69840, AT1G69860, AT1G69890, AT1G69900,
AT1G69910, AT1G70120, AT1G70360, AT1G70480, AT1G70500, AT1G70600, AT1G70750, AT1G71000, AT1G71070, AT1G71140, AT1G71210, AT1G71360, AT1G72130, AT1G72160, AT1G72240, AT1G72270, AT1G72390, AT1G72460, AT1G72550, AT1G72700, AT1G72780, AT1G72890, AT1G73110, AT1G73180, AT1G73320,
AT1G73440, AT1G73470, AT1G73710, AT1G73820, AT1G73885, AT1G73950, AT1G74010, AT1G74140, AT1G74330, AT1G74410, AT1G74750, AT1G74770, AT1G74790, AT1G74820, AT1G75170, AT1G75210, AT1G75260, AT1G75360, AT1G75460, AT1G75530, AT1G75590, AT1G75670, AT1G75717, AT1G75770, AT1G75900,
AT1G76050, AT1G76190, AT1G76280, AT1G76360, AT1G76400, AT1G76590, AT1G76780, AT1G76830, AT1G76870, AT1G76980, AT1G77145, AT1G77330, AT1G77460, AT1G77480, AT1G77600, AT1G77660, AT1G77890, AT1G77932, AT1G78190, AT1G78450, AT1G78730, AT1G78820, AT1G78840, AT1G79030, AT1G79120,
AT1G79420, AT1G79620, AT1G80020, AT1G80150, AT1G80280, AT1G80320, AT1G80380, AT1G80470, AT1G80620, AT1G80865, AT1G80970, AT2G01010, AT2G01023, AT2G01440, AT2G01600, AT2G01780, AT2G01790, AT2G01900, AT2G01970, AT2G02900, AT2G03200, AT2G03270, AT2G03350, AT2G03420, AT2G03500,
AT2G03630, AT2G03740, AT2G03810, AT2G03960, AT2G03970, AT2G03972, AT2G04220, AT2G04230, AT2G04340, AT2G04400, AT2G04440, AT2G04520, AT2G04580, AT2G04800, AT2G04810, AT2G04820, AT2G04920, AT2G05082, AT2G05350, AT2G05420, AT2G05500, AT2G05518, AT2G05640, AT2G05810, AT2G05960,
AT2G05970, AT2G05980, AT2G06125, AT2G06140, AT2G06370, AT2G06540, AT2G06580, AT2G06645, AT2G06710, AT2G06870, AT2G06890, AT2G06920, AT2G06950, AT2G06965, AT2G07020, AT2G07510, AT2G07590, AT2G07700, AT2G08986, AT2G09800, AT2G09860, AT2G09890, AT2G10150, AT2G10430, AT2G10710,
AT2G10800, AT2G10810, AT2G10830, AT2G10975, AT2G11135, AT2G11180, AT2G11190, AT2G11235, AT2G11240, AT2G11620, AT2G11660, AT2G11670, AT2G11778, AT2G12040, AT2G12360, AT2G12462, AT2G12470, AT2G12646, AT2G13080, AT2G13116, AT2G13170, AT2G13273, AT2G13363, AT2G13580, AT2G13700,
AT2G13750, AT2G13950, AT2G13980, AT2G14190, AT2G14200, AT2G14430, AT2G14520, AT2G14535, AT2G14570, AT2G14690, AT2G14796, AT2G14850, AT2G14930, AT2G14940, AT2G15420, AT2G15500, AT2G15555, AT2G15590, AT2G15640, AT2G15740, AT2G15760, AT2G15765, AT2G15815, AT2G15850, AT2G16050,
AT2G16140, AT2G16220, AT2G16230, AT2G16245, AT2G16300, AT2G16310, AT2G16380, AT2G16450, AT2G16460, AT2G16535, AT2G16730, AT2G16760, AT2G16840, AT2G17000, AT2G17010, AT2G17033, AT2G17060, AT2G17160, AT2G17170, AT2G17442, AT2G17460, AT2G17477, AT2G17500, AT2G17556, AT2G17580,
AT2G17590, AT2G17630, AT2G17695, AT2G17740, AT2G18140, AT2G18150, AT2G18162, AT2G18190, AT2G18193, AT2G18196, AT2G18340, AT2G18480, AT2G18540, AT2G18900, AT2G19120, AT2G19210, AT2G19582, AT2G19630, AT2G19660, AT2G19740, AT2G19796, AT2G19802, AT2G19803, AT2G19890, AT2G19910,
AT2G20030, AT2G20070, AT2G20170, AT2G20230, AT2G20320, AT2G20350, AT2G20360, AT2G20410, AT2G20420, AT2G20500, AT2G20616, AT2G20720, AT2G20724, AT2G20805, AT2G20921, AT2G21080, AT2G21110, AT2G21172, AT2G21188, AT2G21210, AT2G21350, AT2G21420, AT2G21460, AT2G21510, AT2G21640,
AT2G21690, AT2G21895, AT2G21905, AT2G22180, AT2G22210, AT2G22790, AT2G22795, AT2G23093, AT2G23270, AT2G23300, AT2G23360, AT2G23400, AT2G23450, AT2G23700, AT2G23830, AT2G23860, AT2G23870, AT2G23970, AT2G24020, AT2G24040, AT2G24110, AT2G24130, AT2G24140, AT2G24240, AT2G24280,
AT2G24340, AT2G24370, AT2G24460, AT2G24510, AT2G24592, AT2G24700, AT2G24750, AT2G24761, AT2G24800, AT2G25220, AT2G25305, AT2G25330, AT2G25360, AT2G25370, AT2G25380, AT2G25430, AT2G25480, AT2G25605, AT2G25690, AT2G25730, AT2G25975, AT2G26130, AT2G26160, AT2G26390, AT2G26440,
AT2G26450, AT2G26520, AT2G26680, AT2G26692, AT2G26750, AT2G26790, AT2G26800, AT2G27140, AT2G27160, AT2G27310, AT2G27430, AT2G27505, AT2G27540, AT2G27730, AT2G27750, AT2G27770, AT2G27900, AT2G27980, AT2G28010, AT2G28085, AT2G28090, AT2G28130, AT2G28270, AT2G28580, AT2G28590,
AT2G28605, AT2G28720, AT2G28770, AT2G28870, AT2G28970, AT2G29010, AT2G29020, AT2G29150, AT2G29220, AT2G29250, AT2G29370, AT2G29510, AT2G29590, AT2G29610, AT2G29790, AT2G29860, AT2G29930, AT2G30090, AT2G30115, AT2G30190, AT2G30220, AT2G30310, AT2G30505, AT2G30730, AT2G30740,
AT2G31050, AT2G31110, AT2G31130, AT2G31920, AT2G31981, AT2G32110, AT2G32320, AT2G32350, AT2G32500, AT2G32550, AT2G32630, AT2G32750, AT2G32885, AT2G32970, AT2G33160, AT2G33200, AT2G33300, AT2G33420, AT2G33490, AT2G33650, AT2G33705, AT2G33720, AT2G33760, AT2G33796, AT2G34020,
AT2G34170, AT2G34224, AT2G34230, AT2G34240, AT2G34290, AT2G34330, AT2G34355, AT2G34540, AT2G34610, AT2G34655, AT2G34670, AT2G34820, AT2G34990, AT2G35075, AT2G35090, AT2G35260, AT2G35420, AT2G35590, AT2G35615, AT2G35760, AT2G35945, AT2G36261, AT2G36295, AT2G36470, AT2G36650,
AT2G36695, AT2G36700, AT2G36770, AT2G36780, AT2G36792, AT2G36916, AT2G36980, AT2G37035, AT2G37310, AT2G37370, AT2G37420, AT2G37440, AT2G37700, AT2G37820, AT2G38240, AT2G38304, AT2G38350, AT2G38420, AT2G38695, AT2G38790, AT2G38830, AT2G38840, AT2G38950, AT2G39000, AT2G39210,
AT2G39280, AT2G39300, AT2G39320, AT2G39850, AT2G39855, AT2G39860, AT2G39870, AT2G39975, AT2G40095, AT2G40116, AT2G40250, AT2G40260, AT2G40802, AT2G40820, AT2G41040, AT2G41170, AT2G41360, AT2G41415, AT2G41473, AT2G41750, AT2G41930, AT2G41970, AT2G41980, AT2G42110, AT2G42180,
AT2G42290, AT2G42310, AT2G42450, AT2G42460, AT2G42470, AT2G42480, AT2G42550, AT2G42560, AT2G42835, AT2G42860, AT2G42900, AT2G42930, AT2G43120, AT2G43210, AT2G43235, AT2G43260, AT2G43270, AT2G43320, AT2G43480, AT2G43500, AT2G43720, AT2G43850, AT2G43880, AT2G43960, AT2G44090,
AT2G44140, AT2G44230, AT2G44330, AT2G44370, AT2G44380, AT2G44390, AT2G44580, AT2G44930, AT2G45020, AT2G45120, AT2G45406, AT2G45530, AT2G45685, AT2G45695, AT2G45730, AT2G45920, AT2G46200, AT2G46420, AT2G46494, AT2G46670, AT2G46915, AT2G47010, AT2G47670, AT2G47970, AT3G01030,
AT3G01085, AT3G01300, AT3G01310, AT3G01322, AT3G01410, AT3G01660, AT3G01860, AT3G01880, AT3G01920, AT3G02030, AT3G02100, AT3G02280, AT3G02480, AT3G02590, AT3G02640, AT3G02650, AT3G02840, AT3G03060, AT3G03400, AT3G03510, AT3G03776, AT3G03870, AT3G04150, AT3G04220, AT3G04230,
AT3G04715, AT3G04890, AT3G05130, AT3G05260, AT3G05320, AT3G05327, AT3G05350, AT3G05390, AT3G05415, AT3G05500, AT3G05540, AT3G05560, AT3G05602, AT3G05725, AT3G05770, AT3G05835, AT3G06200, AT3G06280, AT3G06390, AT3G06530, AT3G06610, AT3G06630, AT3G07070, AT3G07230, AT3G07250,
AT3G07270, AT3G07310, AT3G07320, AT3G07530, AT3G07580, AT3G07620, AT3G08530, AT3G08610, AT3G08870, AT3G09010, AT3G09020, AT3G09100, AT3G09160, AT3G09550, AT3G09760, AT3G09830, AT3G09915, AT3G09975, AT3G10113, AT3G10116, AT3G10180, AT3G10200, AT3G10530, AT3G10590, AT3G10680,
AT3G10750, AT3G10840, AT3G10845, AT3G10930, AT3G10986, AT3G11060, AT3G11120, AT3G11250, AT3G11280, AT3G11320, AT3G11415, AT3G11490, AT3G11580, AT3G11620, AT3G12370, AT3G12650, AT3G12775, AT3G12850, AT3G13020, AT3G13040, AT3G13225, AT3G13228, AT3G13277, AT3G13280, AT3G13370,
AT3G13432, AT3G13680, AT3G13760, AT3G13830, AT3G13910, AT3G13930, AT3G13980, AT3G14172, AT3G14205, AT3G14220, AT3G14250, AT3G14430, AT3G14480, AT3G14580, AT3G14710, AT3G14780, AT3G14960, AT3G15120, AT3G15290, AT3G15350, AT3G15480, AT3G15534, AT3G15700, AT3G15860, AT3G15960,
AT3G16330, AT3G16510, AT3G16600, AT3G16850, AT3G17100, AT3G17110, AT3G17230, AT3G17410, AT3G17500, AT3G17520, AT3G17620, AT3G17780, AT3G17845, AT3G18350, AT3G18410, AT3G18420, AT3G18560, AT3G18570, AT3G18680, AT3G18840, AT3G18900, AT3G19010, AT3G19055, AT3G19200, AT3G19274,
AT3G19320, AT3G19330, AT3G19430, AT3G19460, AT3G19508, AT3G19610, AT3G19620, AT3G19800, AT3G19940, AT3G19950, AT3G19970, AT3G19990, AT3G20155, AT3G20160, AT3G20200, AT3G20280, AT3G20300, AT3G20541, AT3G20610, AT3G20850, AT3G20978, AT3G20990, AT3G21030, AT3G21040, AT3G21080,
AT3G21300, AT3G21320, AT3G21330, AT3G21338, AT3G21410, AT3G21460, AT3G21480, AT3G21690, AT3G21755, AT3G21980, AT3G22030, AT3G22057, AT3G22080, AT3G22160, AT3G22183, AT3G22415, AT3G22723, AT3G22937, AT3G22961, AT3G23090, AT3G23350, AT3G23420, AT3G23530, AT3G23770, AT3G23930,
AT3G24030, AT3G24060, AT3G24180, AT3G24240, AT3G24420, AT3G24535, AT3G24542, AT3G24640, AT3G24670, AT3G24710, AT3G24840, AT3G25225, AT3G25430, AT3G25450, AT3G25460, AT3G25510, AT3G25545, AT3G25600, AT3G25610, AT3G25990, AT3G26440, AT3G26483, AT3G26560, AT3G26612, AT3G26770,
AT3G26805, AT3G26820, AT3G26950, AT3G27027, AT3G27030, AT3G27150, AT3G27400, AT3G27450, AT3G27540, AT3G27550, AT3G27865, AT3G27870, AT3G27930, AT3G28020, AT3G28040, AT3G28193, AT3G28330, AT3G28350, AT3G28370, AT3G28420, AT3G28460, AT3G28570, AT3G28600, AT3G28610, AT3G28720,
AT3G28770, AT3G28780, AT3G28790, AT3G28880, AT3G28915, AT3G28985, AT3G29153, AT3G29175, AT3G29190, AT3G29220, AT3G29240, AT3G29252, AT3G29305, AT3G29340, AT3G29375, AT3G29635, AT3G29650, AT3G29760, AT3G29774, AT3G29783, AT3G29786, AT3G29792, AT3G30160, AT3G30396, AT3G30410,
AT3G30460, AT3G30520, AT3G30703, AT3G30705, AT3G30727, AT3G30744, AT3G30805, AT3G30820, AT3G30830, AT3G30843, AT3G30875, AT3G31023, AT3G31358, AT3G31955, AT3G32032, AT3G32112, AT3G32200, AT3G32387, AT3G32904, AT3G33055, AT3G33058, AT3G33066, AT3G33070, AT3G33121, AT3G33130,
AT3G33136, AT3G33166, AT3G33193, AT3G33545, AT3G41768, AT3G42060, AT3G42090, AT3G42190, AT3G42233, AT3G42386, AT3G42466, AT3G42553, AT3G42556, AT3G42656, AT3G42700, AT3G42713, AT3G42714, AT3G42792, AT3G42800, AT3G42886, AT3G42890, AT3G43090, AT3G43123, AT3G43180, AT3G43425,
AT3G43573, AT3G43622, AT3G43652, AT3G43670, AT3G43723, AT3G43760, AT3G43835, AT3G43867, AT3G43910, AT3G43970, AT3G44006, AT3G44035, AT3G44080, AT3G44091, AT3G44100, AT3G44130, AT3G44190, AT3G44220, AT3G44370, AT3G44380, AT3G44400, AT3G44510, AT3G44620, AT3G44760, AT3G44765,
AT3G44770, AT3G44810, AT3G44970, AT3G45050, AT3G45120, AT3G45220, AT3G45260, AT3G45330, AT3G45390, AT3G45440, AT3G45460, AT3G45480, AT3G45490, AT3G45510, AT3G45530, AT3G45540, AT3G45577, AT3G45630, AT3G45730, AT3G45760, AT3G45790, AT3G45800, AT3G45810, AT3G45851, AT3G45935,
AT3G45940, AT3G46080, AT3G46160, AT3G46170, AT3G46360, AT3G46500, AT3G46540, AT3G46700, AT3G46710, AT3G46730, AT3G46800, AT3G46870, AT3G46890, AT3G46950, AT3G47040, AT3G47180, AT3G47230, AT3G47330, AT3G47480, AT3G47510, AT3G47590, AT3G47875, AT3G48080, AT3G48195, AT3G48220,
AT3G48235, AT3G48390, AT3G48450, AT3G48840, AT3G49051, AT3G49055, AT3G49070, AT3G49140, AT3G49150, AT3G49220, AT3G49307, AT3G49410, AT3G49520, AT3G49650, AT3G49820, AT3G49930, AT3G49950, AT3G50180, AT3G50270, AT3G50290, AT3G50295, AT3G50376, AT3G50610, AT3G50625, AT3G50665,
AT3G50674, AT3G50710, AT3G50730, AT3G50810, AT3G50940, AT3G51120, AT3G51220, AT3G51270, AT3G51280, AT3G51320, AT3G51330, AT3G51410, AT3G52170, AT3G52440, AT3G52480, AT3G52510, AT3G52520, AT3G52580, AT3G52605, AT3G52860, AT3G53040, AT3G53390, AT3G53550, AT3G53690, AT3G53840,
AT3G53940, AT3G53980, AT3G54000, AT3G54100, AT3G54150, AT3G54550, AT3G54680, AT3G54760, AT3G54800, AT3G55020, AT3G55700, AT3G55710, AT3G55720, AT3G55810, AT3G55920, AT3G56740, AT3G57120, AT3G57470, AT3G57500, AT3G57785, AT3G57800, AT3G57840, AT3G57940, AT3G57958, AT3G57970,
AT3G58150, AT3G58180, AT3G58270, AT3G58320, AT3G58330, AT3G58347, AT3G58390, AT3G58410, AT3G58420, AT3G58430, AT3G58590, AT3G58800, AT3G58890, AT3G59052, AT3G59070, AT3G59110, AT3G59170, AT3G59240, AT3G59260, AT3G59340, AT3G59620, AT3G60060, AT3G60075, AT3G60110, AT3G60238,
AT3G60328, AT3G60450, AT3G60560, AT3G60760, AT3G61020, AT3G61028, AT3G61280, AT3G61290, AT3G61300, AT3G61389, AT3G61390, AT3G61400, AT3G61410, AT3G61500, AT3G61680, AT3G61755, AT3G62070, AT3G62080, AT3G62270, AT3G62320, AT3G62620, AT3G62725, AT3G62730, AT3G62850, AT3G63380,
AT3G63400, AT4G00232, AT4G00342, AT4G00390, AT4G00413, AT4G00700, AT4G00750, AT4G00780, AT4G00840, AT4G00872, AT4G00920, AT4G01000, AT4G01090, AT4G01230, AT4G01580, AT4G01910, AT4G01975, AT4G02040, AT4G02465, AT4G02650, AT4G02880, AT4G02900, AT4G03113, AT4G03200, AT4G03340,
AT4G03380, AT4G03420, AT4G03440, AT4G03450, AT4G03470, AT4G03590, AT4G03600, AT4G03816, AT4G03990, AT4G04090, AT4G04110, AT4G04120, AT4G04165, AT4G04223, AT4G04290, AT4G04300, AT4G04313, AT4G04316, AT4G04404, AT4G04440, AT4G04545, AT4G04655, AT4G04680, AT4G04730, AT4G04925,
AT4G04972, AT4G05073, AT4G05080, AT4G05140, AT4G05160, AT4G05170, AT4G05240, AT4G05265, AT4G05310, AT4G05370, AT4G05583, AT4G05592, AT4G05635, AT4G06496, AT4G06522, AT4G06528, AT4G06546, AT4G06548, AT4G06550, AT4G06551, AT4G06570, AT4G06595, AT4G06598, AT4G06599, AT4G06648,
AT4G06652, AT4G06700, AT4G06702, AT4G06708, AT4G06710, AT4G06752, AT4G07331, AT4G07519, AT4G07664, AT4G07795, AT4G07810, AT4G07935, AT4G07950, AT4G08032, AT4G08073, AT4G08090, AT4G08091, AT4G08106, AT4G08132, AT4G08145, AT4G08455, AT4G08485, AT4G08510, AT4G08550, AT4G08610,
AT4G08640, AT4G08657, AT4G08692, AT4G08740, AT4G08750, AT4G08949, AT4G09090, AT4G09120, AT4G09190, AT4G09540, AT4G09640, AT4G09647, AT4G09870, AT4G09920, AT4G09930, AT4G09965, AT4G09970, AT4G10000, AT4G10010, AT4G10060, AT4G10070, AT4G10370, AT4G10390, AT4G10420, AT4G10430
